Organism: Danio rerio
Source: Gene Ontology annotations
Aspect: biological process
Evidence codes: IEA electronic annotation; ISS sequence or structural similarity

Genes annotated directly (1):
- lpcat1 (lysophosphatidylcholine acyltransferase 1): involved in, ISS

Genes annotated directly: involved in, IEA (9):
cept1a gpam selenoi si:ch1073-145m9.1 chpt1 tmem269 pisd fitm1l cept1b

Further genes annotated to more specific terms (86):
- abhd4 (abhydrolase domain containing 4, N-acyl phospholipase B)
- abhd5b (abhydrolase domain containing 5, lysophosphatidic acid acyltransferase b)
- abhd8a (abhydrolase domain containing 8a)
- agpat9l (1-acylglycerol-3-phosphate O-acyltransferase 9, like)
- cds1 (CDP-diacylglycerol synthase 1)
- chka (choline kinase alpha)
- dgkaa (diacylglycerol kinase, alpha a)
- dgki (diacylglycerol kinase, iota)
- dgkza (diacylglycerol kinase, zeta a)
- dgkzb (diacylglycerol kinase, zeta b)
- dhrsx (dehydrogenase/reductase X-linked)
- efr3bb (EFR3 homolog Bb (S. cerevisiae))
- etnk1 (ethanolamine kinase 1)
- fig4a (FIG4 phosphoinositide 5-phosphatase a)
- gpat3 (glycerol-3-phosphate acyltransferase 3)
- hdhd5 (haloacid dehalogenase like hydrolase domain containing 5)
- hycc1 (hyccin PI4KA lipid kinase complex subunit 1)
- idi1 (isopentenyl-diphosphate delta isomerase 1)
- inpp4aa (inositol polyphosphate-4-phosphatase type I Aa)
- inpp4ab (inositol polyphosphate-4-phosphatase type I Ab)
- inpp4b (inositol polyphosphate-4-phosphatase type II B)
- ip6k1 (inositol hexakisphosphate kinase 1)
- itpka (inositol-trisphosphate 3-kinase A)
- itpkb (inositol-trisphosphate 3-kinase B)
- itpkcb (inositol-trisphosphate 3-kinase Cb)
- kdsr (3-ketodihydrosphingosine reductase)
- lclat1 (lysocardiolipin acyltransferase 1)
- lipia (lipase Ia)
- lipib (lipase Ib)
- mboat7 (membrane bound O-acyltransferase domain containing 7)
- mppe1 (metallophosphoesterase 1)
- mtmr3 (myotubularin related protein 3)
- mtmr4 (myotubularin related protein 4)
- mvda (mevalonate (diphospho) decarboxylase a)
- nus1 (NUS1 dehydrodolichyl diphosphate synthase subunit)
- pcyt1bb (phosphate cytidylyltransferase 1B, choline b)
- pgap2 (post-GPI attachment to proteins 2)
- pgap3 (post-GPI attachment to proteins phospholipase 3)
- pgs1 (phosphatidylglycerophosphate synthase 1)
- pi4k2a (phosphatidylinositol 4-kinase type 2 alpha)
- pi4k2b (phosphatidylinositol 4-kinase type 2 beta)
- pi4kaa (phosphatidylinositol 4-kinase, catalytic, alpha a)
- pi4kab (phosphatidylinositol 4-kinase, catalytic, alpha b)
- pi4kb (phosphatidylinositol 4-kinase, catalytic, beta)
- piga (phosphatidylinositol glycan anchor biosynthesis, class A)
- pigb (phosphatidylinositol glycan anchor biosynthesis, class B)
- pigg (phosphatidylinositol glycan anchor biosynthesis class G (EMM blood group))
- pigl (phosphatidylinositol glycan anchor biosynthesis, class L)
- pigm (phosphatidylinositol glycan anchor biosynthesis, class M)
- pign (phosphatidylinositol glycan anchor biosynthesis, class N)
- pigo (phosphatidylinositol glycan anchor biosynthesis, class O)
- pigp (phosphatidylinositol glycan anchor biosynthesis, class P)
- pigv (phosphatidylinositol glycan anchor biosynthesis, class V)
- pigw (phosphatidylinositol glycan anchor biosynthesis, class W)
- pigx (phosphatidylinositol glycan anchor biosynthesis, class X)
- pik3c2a (phosphatidylinositol-4-phosphate 3-kinase, catalytic subunit type 2 alpha)
- pik3c2b (phosphatidylinositol-4-phosphate 3-kinase, catalytic subunit type 2 beta)
- pik3c2g (phosphatidylinositol-4-phosphate 3-kinase catalytic subunit type 2 gamma)
- pik3c3 (phosphatidylinositol 3-kinase, catalytic subunit type 3)
- pik3ca (phosphatidylinositol-4,5-bisphosphate 3-kinase, catalytic subunit alpha)
- pik3cb (phosphatidylinositol-4,5-bisphosphate 3-kinase, catalytic subunit beta)
- pik3cg (phosphatidylinositol-4,5-bisphosphate 3-kinase, catalytic subunit gamma)
- pip5k1ab (phosphatidylinositol-4-phosphate 5-kinase, type I, alpha, b)
- pip5k1ba (phosphatidylinositol-4-phosphate 5-kinase, type I, beta a)
- pip5k1bb (phosphatidylinositol-4-phosphate 5-kinase, type I, beta b)
- pip5k1ca (phosphatidylinositol-4-phosphate 5-kinase, type I, gamma a)
- pip5kl1 (phosphatidylinositol-4-phosphate 5-kinase-like 1)
- pld1a (phospholipase D1a)
- pld1b (phospholipase D1b)
- pld2 (phospholipase D2)
- pmt (phosphoethanolamine methyltransferase)
- ptdss1a (phosphatidylserine synthase 1a)
- ptdss1b (phosphatidylserine synthase 1b)
- ptdss2 (phosphatidylserine synthase 2)
- ptpmt1 (protein tyrosine phosphatase mitochondrial 1)
- sgms2a (sphingomyelin synthase 2a)
- si:ch211-168k14.2 (si:ch211-168k14.2)
- si:dkey-172j4.3 (si:dkey-172j4.3)
- si:rp71-17i16.5 (si:rp71-17i16.5)
- slc30a5 (solute carrier family 30 member 5)
- srd5a3 (steroid 5 alpha-reductase 3)
- tamm41 (TAM41 mitochondrial translocator assembly and maintenance homolog)
- ttc7b (tetratricopeptide repeat domain 7B)
- uvrag (UV radiation resistance associated gene)
- vac14 (vac14 homolog (S. cerevisiae))
- zgc:158659 (zgc:158659)

GO term: phospholipid biosynthetic process
The chemical reactions and pathways resulting in the formation of a phospholipid, a lipid containing phosphoric acid as a mono- or diester.
Identifier: GO:0008654
Synonyms: phospholipid anabolism; phospholipid biosynthesis; phospholipid formation; phospholipid synthesis
Parent terms: is a phospholipid metabolic process; is a lipid biosynthetic process; is a organophosphate biosynthetic process
Child terms with annotated genes: sphingomyelin biosynthetic process (2); isopentenyl diphosphate biosynthetic process (2); dolichyl monophosphate biosynthetic process (3); glycerophospholipid biosynthetic process (85); dimethylallyl diphosphate biosynthetic process (1)
